Organism: Gallus gallus
Source: Gene Ontology annotations
Aspect: biological process
Evidence codes: IEA electronic annotation; ISS sequence or structural similarity

Genes annotated directly (3):
- PIWIL1 (piwi like RNA-mediated gene silencing 1): involved in, ISS
- PRRC2B (proline rich coiled-coil 2B): involved in, IEA
- PRRC2C (proline rich coiled-coil 2C): involved in, IEA

Further genes annotated to more specific terms (29):
CNBP, CPEB1, CPEB2, PARP16, EIF2AK2, LIN28A, DAP, LOC101750560, CPEB4, DHX36, CSDE1, IMPACT, PKLR, SH3BGRL, IGF2BP1, METTL3, HNRNPU, CPEB3, PAIP1, YTHDF2, PKP1, YBX1, NMNAT2, SERBP1, RBM24,
HNRNPD, ALKBH3, UNK, HABP4

GO term: regulation of cytoplasmic translation
Any process that modulates the frequency, rate or extent of cytoplasmic translation.
Identifier: GO:2000765
Parent terms: is a regulation of translation
Regulates: regulates cytoplasmic translation
Child terms with annotated genes: regulation of cytoplasmic translational initiation (6); regulation of cytoplasmic translation in response to stress (1); negative regulation of cytoplasmic translation (13); positive regulation of cytoplasmic translation (10)
